Gene list: PMC3882437 F4
Species: Homo sapiens
Database: Enrichr library PFOCR Pathways 2023
Study: PMC3882437
Set type: genes read from a pathway figure of a published paper
Resource: https://pfocr.wikipathways.org/

Genes (10):
APOC2 CPT2 FABP3 ILK LPL ME1 MMP1 MMP1A UBC UCP1
